TMEM170A (Homo sapiens): relations recorded in curated interaction databases

TMEM170A interacts with ADGRG1 (BioGRID) [PMID 33961781]; ARL6IP5 (BioGRID) [PMID 33961781]; CDIPT (BioGRID) [PMID 33961781]; FAM241A (BioGRID) [PMID 33961781]; FAM241B (BioGRID) [PMID 33961781]; GCC1 (BioGRID) [PMID 33961781]; IFITM1 (BioGRID) [PMID 33961781]; LMAN2L (BioGRID) [PMID 33961781]; REEP5 (BioGRID) [PMID 33961781]; REEP6 (BioGRID) [PMID 33961781]; RIGI (BioGRID) [PMID 32513696]; SRC (BioGRID) [PMID 33961781]; YTHDC1 (BioGRID) [PMID 34048709].